N6-methyladenosine-containing RNA binding
Homo sapiens, miEAA, miRPathDB GO Molecular function mature

microRNAs (7):
hsa-miR-30c-5p, hsa-miR-4539, hsa-miR-4724-5p, hsa-miR-499a-5p, hsa-miR-548o-3p, hsa-miR-615-3p, hsa-miR-6828-3p
